cytoplasmic vesicle
Aspergillus nidulans FGSC A4, Gene Ontology annotations

A vesicle found in the cytoplasm of a cell.

Identifier: GO:0031410
Parent terms: is a intracellular vesicle; part of cytoplasm
Child terms with annotated genes: GARP complex (4); endosome (117); Golgi-associated vesicle (17); transport vesicle (22); coated vesicle (50); endocytic vesicle (9); cytoplasmic vesicle membrane (90); cytoplasmic vesicle lumen (7); secretory vesicle (1)
Aspect: cellular component
Evidence codes: IBA biological aspect of ancestor; IDA direct assay; IEA electronic annotation

Genes annotated directly (3):
- ANIA_01341 (retromer subunit VPS29): located in, IEA
- ANIA_06531 (protein vps45): located in, IEA
- uncA (kinesin-3 motor protein uncA): located in, IDA PMID:19037104

Genes annotated directly: is active in, IBA (5):
- ANIA_00575 (DENN (AEX-3) domain protein)
- ANIA_01076 (Zn(2+) transporter ZRG17)
- ANIA_04349 (dDENN domain protein)
- ANIA_05347 (metal cation transporter MSC2)
- racA (Rho family GTPase racA)

Further genes annotated to more specific terms (182):
akr1, AN5812, ANIA_00244, ANIA_00255, ANIA_00317, ANIA_00347, ANIA_00551, ANIA_00571, ANIA_00576, ANIA_00665, ANIA_00697, ANIA_00706, ANIA_00763, ANIA_00831, ANIA_00861, ANIA_00922, ANIA_01038, ANIA_01154, ANIA_01177, ANIA_01248, ANIA_01280, ANIA_01293, ANIA_01335, ANIA_01365, ANIA_01462,
ANIA_01762, ANIA_01973, ANIA_02045, ANIA_02050, ANIA_02130, ANIA_02169, ANIA_02222, ANIA_02224, ANIA_02288, ANIA_02308, ANIA_02418, ANIA_02461, ANIA_02474, ANIA_02521, ANIA_02736, ANIA_02738, ANIA_02756, ANIA_03003, ANIA_03015, ANIA_03026, ANIA_03029, ANIA_03061, ANIA_03080, ANIA_03100, ANIA_03122,
ANIA_03566, ANIA_03594, ANIA_03642, ANIA_03643, ANIA_03678, ANIA_03696, ANIA_03733, ANIA_03821, ANIA_03842, ANIA_04014, ANIA_04095, ANIA_04207, ANIA_04274, ANIA_04446, ANIA_04463, ANIA_04537, ANIA_04547, ANIA_04615, ANIA_04709, ANIA_04876, ANIA_04915, ANIA_04951, ANIA_05106, ANIA_05127, ANIA_05195,
ANIA_05224, ANIA_05579, ANIA_05632, ANIA_05739, ANIA_05748, ANIA_05788, ANIA_05920, ANIA_05950, ANIA_05972, ANIA_06080, ANIA_06107, ANIA_06307, ANIA_06311, ANIA_06341, ANIA_06533, ANIA_06544, ANIA_06546, ANIA_06598, ANIA_06614, ANIA_06618, ANIA_06628, ANIA_06709, ANIA_06825, ANIA_06890, ANIA_06898,
ANIA_06920, ANIA_07016, ANIA_07037, ANIA_07106, ANIA_07302, ANIA_07310, ANIA_07679, ANIA_07682, ANIA_07741, ANIA_07993, ANIA_08194, ANIA_08291, ANIA_08488, ANIA_08710, ANIA_08723, ANIA_08769, ANIA_08795, ANIA_08828, ANIA_09072, ANIA_09086, ANIA_09356, ANIA_09396, ANIA_10129, ANIA_10190, ANIA_10313,
ANIA_10554, ANIA_10594, ANIA_10604, ANIA_10682, ANIA_10724, ANIA_10743, ANIA_10791, ANIA_10804, ANIA_10826, ANIA_10839, ANIA_11104, ANIA_11163, ANIA_11244, ANIA_11500, aps2, atg15, atg18, atg9, avaA, awh11, bro1, cds1, digA, dop1, end3,
erv25, exo84, gmt1, gmt2, hse1, hsv2, hulA, mns1B, mon1, mvp1, palA, palB, palC, pan1, PSD2, sar1, sec13, sec16, sec23, sec24, sec31, sit1, sly1, snf7, snx4,
snx41, srgA, tlgB, uapA, vma21, vp16, vps27
